# antiporter activity

Organism: Pseudomonas aeruginosa PAO1
Source: Gene Ontology annotations
Aspect: molecular function
Evidence codes: EXP inferred from experiment; IBA biological aspect of ancestor; IDA direct assay; IEA electronic annotation

Enables the active transport of a solute across a membrane by a mechanism whereby two or more species are transported in opposite directions in a tightly coupled process not directly linked to a form of energy other than chemiosmotic energy. The reaction is: solute A(out) + solute B(in) = solute A(in) + solute B(out).

Genes annotated directly (3):
- mexA (multidrug resistance protein MexA): contributes to, IDA PMID:33009415
- mexB (multidrug resistance protein MexB): contributes to, IDA PMID:33009415
- wzx (O-antigen translocase): enables, EXP PMID:24023388

Genes annotated directly: enables, IEA (14):
PA4821 PA2135 kefB nhaB PA1059 PA1361 PA5529 PA1058 PA5518 PA3660 PA5021 nhaP PA5294 PA3739

Genes annotated directly: enables, IBA (6):
- PA0786 (transporter)
- PA1540 (multidrug efflux system protein MdtI)
- PA1541 (drug efflux transporter)
- PA1882 (transporter)
- PA3265 (transporter)
- PA4990 (SMR multidrug efflux transporter)

Further genes annotated to more specific terms (11):
glpT, PA1054, PA1055, PA1194, arcD, PA1057, PA4136, PA1819, PA3573, PA3963, PA1056

Identifier: GO:0015297
Synonyms: countertransporter activity; exchange transporter activity; solute:solute antiporter activity
Parent terms: is a secondary active transmembrane transporter activity
Child terms with annotated genes: solute:inorganic anion antiporter activity (1); arginine:ornithine antiporter activity (2); arginine:agmatine antiporter activity (1); metal cation:monoatomic cation antiporter activity (16)
